Organism: Rattus norvegicus
Source: Gene Ontology annotations
Aspect: cellular component
Evidence codes: IBA biological aspect of ancestor; IDA direct assay; IEA electronic annotation; ISO sequence orthology; ISS sequence or structural similarity

Genes annotated directly (15):
- Tacr3 (tachykinin receptor 3): located in, IDA PMID:9295096
- Shisa7 (shisa family member 7): is active in, IBA
- Palm (paralemmin): located in, IDA PMID:16847661
- Shisa6 (shisa family member 6): is active in, IBA
- Dagla (diacylglycerol lipase, alpha): located in, ISS; IEA; ISO
- Ppp1r9b (protein phosphatase 1, regulatory subunit 9B): located in, IDA PMID:9275233
- Atp2b2 (ATPase plasma membrane Ca2+ transporting 2): located in, IDA PMID:17183553
- Shisa9 (shisa family member 9): is active in, IBA | located in, IEA; ISO
- Atp2b1 (ATPase plasma membrane Ca2+ transporting 1): located in, IDA PMID:20575074
- Akap5 (A-kinase anchoring protein 5): located in, IDA PMID:12177200
- Icam5 (intercellular adhesion molecule 5): located in, IEA; ISO
- Clcn2 (chloride voltage-gated channel 2): located in, IDA PMID:11068136; IEA
- Gria1 (glutamate ionotropic receptor AMPA type subunit 1): is active in, ISO | located in, IEA; ISO
- Itga8 (integrin subunit alpha 8): located in, IDA PMID:8797161
- Gper1 (G protein-coupled estrogen receptor 1): located in, IDA PMID:22919059; IDA PMID:23822769

Genes annotated directly: located in, IEA (6):
- Atp6ap2 (ATPase H+ transporting accessory protein 2)
- Ddn (dendrin)
- Drd1 (dopamine receptor D1)
- Kcnc3 (potassium voltage-gated channel subfamily C member 3)
- Slc9a5 (solute carrier family 9 member A5)
- Trpv1 (transient receptor potential cation channel, subfamily V, member 1)

GO term: dendritic spine membrane
The portion of the plasma membrane surrounding a dendritic spine.
Identifier: GO:0032591
Parent terms: is a neuron projection membrane; is a synaptic membrane; part of dendrite membrane; part of dendritic spine
Child terms with annotated genes: cytoplasmic side of dendritic spine plasma membrane (1)
